Gene list: OCI-P5x
Species: Homo sapiens
Database: Enrichr library DepMap CRISPR GeneDependency CellLines 2023
Set type: genes whose CRISPR knockout reduces the fitness of a cancer cell line
Resource: https://depmap.org/

Genes (362):
ACACA, ACSL3, ACTN1, ACTR5, ADAT2, ADAT3, ADGRE2, ADH5, AKTIP, ALG10B, ANKH, ANP32E, AP1G2, ARHGAP11A, ARHGAP27, ARPC2, ASCC3, ASH2L, ASPM, ATAD5, ATXN10, ATXN7L3B, B3GAT3, BARD1, BCAR1,
BCL9, BIRC6, BLTP2, BRAF, BRAT1, BRD2, BRI3, C12orf56, C16orf86, C18ORF21, C9orf78, CA5A, CACNB3, CACYBP, CCDC137, CCDC6, CD160, CD3D, CDC25A, CDC42SE1, CDCA2, CDS2, CELF1, CEMIP2, CENPF,
CEP97, CERS2, CHCHD5, CHST4, CHTF8, CIT, CKS2, CNOT4, CNOT7, COA5, COASY, COG2, COG5, COG6, COG7, COIL, COQ9, CSDE1, CSH2, CTDNEP1, CWC25, CYB5R4, DAXX, DCLK3, DDA1,
DDX19A, DHX35, DIAPH1, DMKN, DNAJA1, DNAJC19, DOLPP1, DPM2, DUSP1, DUSP6, DUXA, DYM, E2F1, E2F3, EEFSEC, EGLN1, EIF3K, EIF3L, ELAVL1, ELOVL1, EMC1, EPC2, EPOP, ESCO2, EXOC4,
EXOC8, EXTL2, FAM222A, FAM91A1, FCHO2, FERMT2, FGFBP3, FGFR1OP2, FLII, FOSL1, FRG2C, GABARAP, GATAD2A, GGNBP2, GGTLC1, GLRX3, GNA13, GNB1, GOLIM4, GPAT2, GPATCH1, GPX8, H1-2, H2AC8, H2BC26,
H2BC3, HCFC1R1, HEMK2, HLX, HMGN1, HNRNPUL2, HSF1, HSP90AA1, HUS1, IDH3A, IKBKG, IL36B, ILK, INS, INTS10, INTS15, IREB2, JOSD1, JUN, KCNJ9, KDM5A, KDM8, KEAP1, KLF16, KMT2D,
KNTC1, KRAS, LCE3A, LCMT1, LEMD2, LEMD3, LENG1, LENG8, LIMD2, LLPH, LRRC37A3, LSM14A, LST1, LUC7L2, MAP2K1, MAP3K7, MAP7, MARK2, MATN1, MCMBP, METTL1, MINDY2, MIOS, MMGT1, MOGS,
MON2, MRE11, MRPL46, MRPS27, MRPS31, MRTFA, MSL1, MT2A, MYBL2, NAA35, NCOA4, NCOA6, NDE1, NFATC2IP, NFKBIE, NFRKB, NISCH, NONO, NSMCE1, NSMCE4A, NSRP1, NUDT16L1, NWD1, OR1E2, OR4K1,
OR4X1, OR7G2, OR7G3, OST4, OXSM, PARL, PARS2, PAX8, PCNX3, PCSK9, PHF23, PIN4, PITRM1, PKN2, PMM2, PMVK, PNISR, PNPLA6, POLE3, POLR1G, POLR2M, PPIH, PPM1G, PPME1, PPP2R2A,
PPP4R3A, PPP6C, PPP6R3, PRAM1, PRAMEF20, PRCC, PRDM10, PRDX2, PRKRIP1, PRPF39, PRUNE1, PSMD9, PSTK, PYURF, QRICH1, RAB1A, RABL2A, RAD23A, RAPGEF1, RBM10, RBM12, RBSN, RELA, RGP1, RGPD4,
RHOA, RHOF, RHOG, RMND5A, RNF31, RNF40, SACK1C, SAR1A, SCAF4, SCAND1, SCNM1, SEPHS1, SEPHS2, SEPSECS, SETD5, SGPP1, SHLD2, SINHCAF, SLC25A37, SLC25A38, SLC25A5, SLC30A9, SLC35A1, SLC3A2, SLC44A3,
SLC4A1AP, SLC4A5, SLC6A9, SMURF2, SOX9, SP2, SPAG5, SPNS1, SPTSSA, SRRM2, STEAP2, STIP1, STN1, STT3B, SUCLG1, SUPT3H, TACC3, TADA2A, TBC1D10B, TBL1XR1, TCERG1, TEFM, TEKT4, TEN1, THAP5,
THRAP3, THUMPD1, TIPRL, TLCD3B, TM2D2, TM9SF3, TMEM167A, TMEM41B, TMEM50B, TMX1, TNNT2, TPH2, TRAF2, TRAPPC2L, TRIM61, TRIM65, TRMT1, TUBB4B, TUBD1, TUBE1, TUBG2, TUFM, TWF1, TXNRD1, UBA5,
UBA6, UBE2G2, UBE2H, UBE4B, UBIAD1, UCHL5, UCN, UFC1, UFL1, UFM1, UGCG, UNC50, UQCRQ, USE1, USP1, USP24, USP30, UXS1, VCL, VEZT, VPS36, VPS45, VPS4A, VTI1B, WDR26,
WDR48, WDR73, XCL2, YEATS2, YPEL1, ZFP36L1, ZNF217, ZNF491, ZNF511, ZNHIT1, ZRANB2, ZZZ3
